# medial vestibular nucleus

Organism: Mus musculus
Source: Alliance of Genome Resources curated wild-type expression
Aspect: anatomical structure

Genes expressed here (14):
- Npc1 (NPC intracellular cholesterol transporter 1): (TS28, RNA in situ) PMID:10936208
- Kcnip4 (Kv channel interacting protein 4): (TS28, RNA in situ) PMID:16112838
- Tspan5 (tetraspanin 5): (TS27, RNA in situ) PMID:11472858; (TS28, RNA in situ) PMID:11472858
- Bsg (basigin): (TS28, RNA in situ) PMID:9572580
- H2-M3 (histocompatibility 2, M region locus 3): (TS28, RNA in situ) PMID:26040564
- Uqcrq (ubiquinol-cytochrome c reductase, complex III subunit VII): (TS28, RNA in situ) PMID:16901643
- Manf (mesencephalic astrocyte-derived neurotrophic factor): (TS28, RNA in situ) PMID:18718866
- Cul5 (cullin 5): (TS27, knock-in reporter) PMID:30269386
- Adam11 (a disintegrin and metallopeptidase domain 11): (TS28, RNA in situ) PMID:12088751
- Six3 (sine oculis-related homeobox 3): (TS27, RNA in situ) PMID:15973738
- Prmt8 (protein arginine N-methyltransferase 8): (TS28, RNA in situ) PMID:17512914
- Ostf1 (osteoclast stimulating factor 1): (TS28, knock-in reporter) PMID:28936620
- Smarcd3 (SWI/SNF related BAF chromatin remodeling complex subunit D3): (TS28, RNA in situ) PMID:14701856
- Cygb (cytoglobin): (TS28, RNA in situ) PMID:16899760

Identifier: EMAPA:35554
Parent terms: is a brainstem nucleus; part of medulla oblongata
